# metanephric cortex development

Organism: Mus musculus
Source: Gene Ontology annotations
Aspect: biological process
Evidence codes: IEA electronic annotation

The process whose specific outcome is the progression of the metanephric cortex over time, from its formation to the mature structure. The metanephric cortex is the outer region of the metanephros.

Genes annotated directly (1):
- Pkd2 (polycystin 2, transient receptor potential cation channel): involved in, IEA

Identifier: GO:0072214
Parent terms: is a mesenchyme development; is a renal cortex development; part of metanephros development
